Organism: Homo sapiens
Source: Enrichr library ARCHS4 TFs Coexp
Set type: genes whose expression correlates most with the named gene across public RNA-seq samples
Resource: http://amp.pharm.mssm.edu/archs4

Genes (299):
SPATA6L, PAK1, TIAL1, WDR88, RP11-114M5.1, KCNAB3, INSR, FAM227B, FGF12, CSTPP1, ETNK1, BRD3, THSD7A, AKAP9, MAP1LC3C, RPL29P12, ZNF208, CCZ1B, RBP7, ZNF835, ST18, RPS12P20, TRIM13, GYG2P1, RP11-453E17.4,
NIM1K, ADD2, GDAP1, RAD51D, AL365202.1, AC003002.6, TRA2A, RAD54L2, NPR3, CCDC163, PDE7A, LRRC7, RP4-809F4.1, NDUFB7, ADGRB3, DAAM1, PRX, UBXN2B, RP11-1415C14.3, LMAN2, EPHA7, TCF4, GFRAL, ZCWPW2, GANC,
MISFA, CA10, WDR75, AEBP2, PDE6A, GRIK2, PAN3, NDST3, CTC-281F24.3, RB1CC1, CHP1, SHISA2, NUDT3, GRIK3, TMEM248, ZNF184, ZPBP2, CNTNAP2, ATP6V0D2, PAQR7, CFAP99, GTF2IP9, ZNF8, FAM184B, RP11-157L3.11,
NOL4L, POFUT4, SAMD8, RP11-362F19.2, EPHA5, SLC44A5, SUGT1, MSTO1, RP5-961K14.2, DUX4L28, MAP2, SECISBP2, AC037459.4, RP11-749H20.3, FOXG1, UBA6, CXADR, MEIOC, PTPRO, SERAC1, DPYSL2, MAST3, ZNF506, FAM171B, TIGD6,
ANKRD20A19P, LLNLF-187D8.1, VN1R76P, CT62, MAP1B, KAT6B, FAAP24, AQP11, FBXO43, GUCY1A2, NFIB, CTTNBP2, RP11-4M23.4, C2orf92, SOX4, MROH8, AC111200.2, SOX12, PPP1R36, R3HDM2, UNC79, RP11-1415C14.4, INPP5D, CH17-472G23.2, SLC6A16,
BRIX1, WNK3, TFAP4, GNL2, ZNF286B, FAM110B, LMO3, STAG3L3, RASGEF1B, SPDYE5, MLC1, RP11-159H3.1, RP1-7G5.5, CEP15, MAPK7, TTC39A, OR6K1P, AC131263.1, BCL11B, VOPP1, SLC6A15, HERC3, MTMR14, TMEM120B, ZNF429,
PPP2R1A, C10orf95, AC000041.10, MYT1L, EFR3B, TMC2, XPR1, GLRA1, FAM30B, DNAH10OS, ZNF350, HCRTR2, RSRC1, CRLF3, SGPL1, CREB3L4, MRPS17P1, CTD-2245F17.3, AC090154.1, RITA1, FBXL4, CTD-2576F9.1, GIGYF1, KANSL1L, OPRM1,
PHACTR3, OSTN, RP11-163E9.1, RSKR, LPO, STH, SRGAP1, HCG4P5, AMER2, RNF222, SUMF2, SLC22A11, MPPED2, RPS15AP3, ZNF548, TEKT3, AC016712.1, ZNF714, RP11-627K11.3, MPV17L, SOX5, NBEA, KCNC4, TEX35, IFT74,
GRIA2, MKRN2OS, CDH7, SRSF6, GPHN, METTL13, KIDINS220, JAKMIP2, SHE, NEUROD6, AP005901.1, RP11-460E7.8, RUNX1T1, ZNF814, RP11-264F23.1, TMEM270, GUSBP2, RP11-490K7.4, RP11-138C24.2, CCDC149, SNTG1, PTBP2, NFIA, RP3-419C19.3, CTC-559E9.6,
PDE6B, GSTCD, FAHD2P1, CFAP69, RP11-466F5.6, ASPA, RP11-819M15.1, MRPL37, LETM1, ADAMTS3, TTC9C, CACNA1G, TSGA13, NYAP2, RP11-346C16.1, RRP15, RP11-397G17.1, C3orf70, CMTM3, RFPL1, LRRC37A5P, ZFP37, RHOF, RNF125, RP11-63K6.1,
HAP1, MARCHF6, THRAP3, AFMID, PABPC1P11, DISP2, TEN1-CDK3, TP53BP1, SOX11, FBXL20, KCNQ3, DCX, MTCO2P27, ACVR2A, PAK5, SEZ6, ANKRD10, TTC3, NRDE2, AF131216.1, CTD-2369P2.10, RP11-515E23.1, RP11-203I2.2, ZNF662, SLC24A2,
DNAJC16, AP3B2, DAB1, ODAPH, SLC35F2, GRIA1, UTP15, SYN3, RILPL1, TOX4, SMC5, DYNAP, ATRX, ETV6, CERS5, RP11-43D4.2, NOL4, NPFFR1, OR7D2, TBX1, CBR4, ZNF284, SMIM24, RP11-212F11.1

Gene set: BCL11A human tf ARCHS4 coexpression
